Organism: Homo sapiens
Source: Harmonizome dataset DrugBank Drug Targets
Set type: drug
Association: protein-drug associations by manual literature curation
Measurement: association by literature curation

Genes (7):
- SLC7A2 (solute carrier family 7 member 2)
- SLC7A1 (solute carrier family 7 member 1)
- SLC7A4 (solute carrier family 7 member 4)
- SLC16A10 (solute carrier family 16 member 10)
- SLC22A4 (solute carrier family 22 member 4)
- KARS1 (lysyl-tRNA synthetase 1)
- SLC7A3 (solute carrier family 7 member 3)

Set: L-Lysine
An L-alpha-amino acid; the L-isomer of lysine. (Chemical Entities of Biological Interest Ontology, CHEBI_18019)
Link: http://www.drugbank.ca/drugs/DB00123
